GO term: sterol 12-alpha-hydroxylase activity
Species: Danio rerio
Database: Gene Ontology annotations
Description: Catalysis of the reaction: a steroid + reduced [NADPH--hemoprotein reductase] + O2 = a 12-alpha-hydroxysteroid + oxidized [NADPH--hemoprotein reductase]- H2O +H+.
Identifier: GO:0008397
Parent terms: is a steroid hydroxylase activity; is a oxidoreductase activity, acting on paired donors, with incorporation or reduction of molecular oxygen, reduced flavin or flavoprotein as one donor, and incorporation of one atom of oxygen
Aspect: molecular function
Evidence codes: IBA biological aspect of ancestor

Genes annotated directly (1):
- cyp8b1.3 (cytochrome P450 family 8 subfamily B member 1, tandem duplicate 3): enables, IBA
